PMC5259899-13287 2016 455 MOESM2 ESM.xlsx-Down-regulated-Supplementary Table S2 Down-reguated Genes Expression In MESP1 Negative Cells
Homo sapiens, Enrichr library Rummagene signatures

Study: PMC5259899
Set type: gene sets mined from supplementary tables of open-access papers
Resource: https://rummagene.com/

Labelled down (216):
F13A1, PPP1R36, SMTNL2, IRX4, VSTM2L, SLC41A2, TSPAN2, ANXA8L1, PCDHA9, LHFPL6, GPR87, ENTPD3, CYP1B1, TNNT2, PLA2R1, ARAP2, PCDHA7, TFPI, RASSF10, PLXDC1, LY6K, GRM1, NXPH2, KCNN4, TFAP2C,
ITGB4, TXNRD3, NCALD, MTTP, VIPR2, ELMOD1, RUNX1T1, SAMD4A, LIMS2, CDKN2A, RAB17, SLC8A1, DOCK8, GRAMD2B, SYNPO, MCHR1, KRT7, HID1, LRRC15, BNC2, KCNK1, RARB, SYNPO2, MARVELD3, RHBG,
SYTL5, FNDC4, TINAGL1, SLC15A1, CCDC149, FER1L6, SLC13A4, CRYBG2, APOA1, TGFB3, SLITRK6, BUB1B-PAK6, ANXA1, CGN, IGFBP7, VIL1, IGFBP3, PDZD2, KIAA1217, SLC37A1, TCIM, HS6ST3, CASQ1, GDPD5, PPL,
FLRT3, CAMK1G, MAP7, EMP1, NWD2, TFAP2B, SLC1A3, RASSF6, MEIS2, PLEKHD1, LMO1, B3GALT4, LYPD1, NOS1, MRGPRF, EYA1, RASGRF1, PLEKHG6, TMPRSS2, RAB37, TOGARAM2, PLAC9, MMP23B, RSPO2, KLK6,
STARD13, MBP, SRGAP3, CLDN9, CACNG6, PCP4L1, PLEKHG1, HPD, SCN9A, GFRA1, TAFA4, CREB5, ADGRD1, CDKN2B, DRC11, TMCC3, FBP1, MYOF, MYL7, ST14, VEPH1, STYK1, KCNK12, KIAA1671, TCP11L2,
HNF4A, TMEM266, GASK1B, REEP1, ADGRG1, LAMB3, CTSL, CTSV, CDRT4, TRIML2, ANXA8, ANGPT1, NMNAT2, PCDH11X, NOXA1, CLIP4, ICA1, ITIH5, GPNMB, FAM111A, CXCL14, MB, TMC5, CBLC, ANXA3,
ALDH1A1, PLPPR4, CRB3, TICAM2, PAK6, TLR6, SPINK2, WIPF3, ALPP, ALPI, STRCP1, TGM2, EPN3, CXCL12, KCNS1, SOX14, CTTNBP2, STRC, F2, ALPG, VTCN1, BNC1, CSF2RA, NOSTRIN, TMEM144,
LACC1, PCDH11Y, ANKRD34B, APBA1, ADAM28, PTGFR, BMP2, RASEF, PTCHD1, SVOPL, DNAI1, SLC9A9, OVOL2, SLC16A6, GRHL1, AMER2, AFP, GALNT18, RYR1, DENND1C, TMEM200A, MAB21L2, GPRC5A, PRSS16, SULF1,
CYP4X1, CNGA4, FAT2, DNMBP, UPK1A, APOB, BRINP2, UNC45B, ANK3, P2RY2, OLFML1, GPR39, LRATD2, PDE3A, GABRQ, ATP2C2
